Organism: Mus musculus
Source: Gene Ontology annotations
Aspect: biological process
Evidence codes: IBA biological aspect of ancestor; IDA direct assay; IEA electronic annotation; IMP mutant phenotype; ISO sequence orthology; ISS sequence or structural similarity

Genes annotated directly (13):
- Angpt1 (angiopoietin 1): acts upstream of or within, IDA PMID:9846489
- Atp1b2 (ATPase, Na+/K+ transporting, beta 2 polypeptide): involved in, IDA (negatively regulates glial cell migration; occurs in glial cell) PMID:12887597
- Gas6 (growth arrest specific 6): acts upstream of or within, IMP PMID:18188450
- Marcks (myristoylated alanine rich protein kinase C substrate): involved in, ISO
- Myo1g (myosin IG): acts upstream of or within, IMP (occurs in B cell) PMID:24310084
- Ppard (peroxisome proliferator activator receptor delta): acts upstream of or within, IMP PMID:11514592
- Prkx (protein kinase, X-linked): involved in, ISS; IEA
- Rpl29 (ribosomal protein L29): acts upstream of or within, IDA (occurs in embryo) PMID:11259264
- Sorbs1 (sorbin and SH3 domain containing 1): involved in, IBA
- Sorbs3 (sorbin and SH3 domain containing 3): acts upstream of or within, IDA PMID:9885244 | involved in, IBA
- Tek (TEK receptor tyrosine kinase): involved in, IEA
- Ttyh1 (tweety family member 1): acts upstream of or within, IDA PMID:17116230
- Vwf (Von Willebrand factor): acts upstream of or within, IMP PMID:11071623 | involved in, ISS; IBA; IEA; ISO

Genes annotated directly: involved in, ISS; IEA; ISO (4):
Ephb1, Fat2, Smad6, Cdh11

Genes annotated directly: involved in, IEA; ISO (7):
Itgav, Itgb1, Itga2, Itga6, Coro1a, Itgb3, Itga5

Further genes annotated to more specific terms (168):
Kif14, Ajuba, Ston1, Akip1, Itgb1bp1, Radil, B4galt1, Emp2, Srf, Parvg, Ddr1, Actn3, Otoa, Dlc1, Pxn, Ephb3, Vtn, Fgg, Jam3, Lims1, Tspan11, Itgax, Ntn4, Srgap2, Itga8,
Tmem8b, Tiam1, Gp5, Fzd4, Muc4, Adamts9, Rhpn1, Rab1a, Itgal, Col5a3, Ptk2b, Fn1, Rhoa, Ptprk, Micall2, Adam9, Tyro3, Spag6l, Itga1, Adam8, Taok2, Bcl2, Coro2b, Itga3, Anxa2,
Plaur, Tesk2, Itgb2l, Mslnl, Lamb1, Itgb2, Itgad, Cntn2, Cgnl1, Ccl21b, Vcam1, Src, Itgb4, Rhod, Pdpk1, Angptl3, Fer, Ilk, Itga9, Megf9, Tecta, Emilin1, Sirpa, Thy1, Itgam,
Actn2, Epha1, Zfp469, Col3a1, Col13a1, Fermt3, Tsc1, Efna1, Cd34, Fermt1, Parvb, Fzd7, Itga4, Hpse, Actn1, Vamp3, Lama5, Rcc2, Frem2, Whamm, Lypd3, Tnn, Fga, Eda, Cdk5,
Itga11, Itgb5, Fgb, Pip5k1a, Npnt, Srcin1, Epdr1, Strc, Cttn, Bcr, Mertk, Rsu1, Pecam1, Rac1, Tnfrsf12a, Epb41l5, Tnxb, Sfrp1, Axl, Peak1, Mia, Trpm7, Arhgap6, Itga10, Msln,
Lamb3, L1cam, Lamb2, Nid1, Fermt2, Bcan, Thsd1, Megf11, Zyx, Sned1, Frem3, Fndc3b, Parva, Ccl21a, Popdc1, Agt, Cd96, Itga2b, Abl1, Bcam, Cd63, Ccn2, Hoxd3, Itgb6, Frem1,
Mkln1, Madcam1, Itga7, Fras1, Dag1, Tns1, Itgb8, Adamts12, Itgbl1, Vwa2, Itgae, Bcl2l11, Lamc1, Itgb7, Svep1, Ctnnb1, Antxr1, Nid2

GO term: cell-substrate adhesion
The attachment of a cell to the underlying substrate via adhesion molecules.
Identifier: GO:0031589
Parent terms: is a cell adhesion
Child terms with annotated genes: substrate-dependent cell migration, cell attachment to substrate (3); cell-matrix adhesion (141); substrate adhesion-dependent cell spreading (48)
